microRNA set: ZWINT
Species: Homo sapiens
Database: miEAA, NPInter mature

microRNAs (31):
hsa-miR-1260b, hsa-miR-149-3p, hsa-miR-654-3p, hsa-miR-219a-5p, hsa-miR-141-3p, hsa-miR-410-3p, hsa-miR-4288, hsa-miR-640, hsa-miR-665, hsa-miR-632, hsa-miR-532-3p, hsa-miR-543, hsa-miR-3163, hsa-miR-183-3p, hsa-miR-670-5p, hsa-miR-486-3p, hsa-miR-188-3p, hsa-miR-18b-5p, hsa-miR-3065-3p, hsa-miR-1236-3p, hsa-miR-362-5p, hsa-miR-330-3p, hsa-miR-329-3p, hsa-miR-127-3p, hsa-miR-326,
hsa-miR-1306-3p, hsa-miR-1260a, hsa-miR-448, hsa-miR-1251-5p, hsa-miR-4279, hsa-miR-495-3p
